# Pausing and recovery of HIV elongation

Organism: Homo sapiens
Source: Harmonizome dataset Reactome Pathways 2014
Set type: pathway

Genes (31):
- CCNT1 (cyclin T1)
- CCNT2 (cyclin T2)
- CDK9 (cyclin dependent kinase 9)
- CTDP1 (CTD phosphatase 1)
- ELL (elongation factor for RNA polymerase II)
- ELOA (elongin A)
- ELOB (elongin B)
- ELOC (elongin C)
- GTF2F1 (general transcription factor IIF subunit 1)
- GTF2F2 (general transcription factor IIF subunit 2)
- NELFA (negative elongation factor complex member A)
- NELFB (negative elongation factor complex member B)
- NELFCD (negative elongation factor complex member C/D)
- NELFE (negative elongation factor complex member E)
- POLR2A (RNA polymerase II subunit A)
- POLR2B (RNA polymerase II subunit B)
- POLR2C (RNA polymerase II subunit C)
- POLR2D (RNA polymerase II subunit D)
- POLR2E (RNA polymerase II, I and III subunit E)
- POLR2F (RNA polymerase II, I and III subunit F)
- POLR2G (RNA polymerase II subunit G)
- POLR2H (RNA polymerase II, I and III subunit H)
- POLR2I (RNA polymerase II subunit I)
- POLR2J (RNA polymerase II subunit J)
- POLR2K (RNA polymerase II, I and III subunit K)
- POLR2L (RNA polymerase II, I and III subunit L)
- SSRP1 (structure specific recognition protein 1)
- SUPT16H (SPT16 homolog, facilitates chromatin remodeling subunit)
- SUPT4H1 (SPT4 homolog, DSIF elongation factor subunit)
- SUPT5H (SPT5 homolog, DSIF elongation factor subunit)
- TCEA1 (transcription elongation factor A1)

Link: http://www.reactome.org/PathwayBrowser/#/R-HSA-167290
